Organism: Drosophila melanogaster
Source: FlyEnrichr library GO Biological Process 2018
Set type: genes annotated to a Gene Ontology biological process

Genes (13):
- CG13074 (uncharacterized protein)
- Girdin (girdin)
- hook (hook)
- Khc (Kinesin heavy chain)
- Klp68D (Kinesin-like protein at 68D)
- Lis-1 (Lissencephaly-1)
- Sdic1 (Sperm-specific dynein intermediate chain 1)
- Sdic2 (Sperm-specific dynein intermediate chain 2)
- Sdic3 (Sperm-specific dynein intermediate chain 3)
- Sdic4 (Sperm-specific dynein intermediate chain 4)
- SdicC (Sperm-specific dynein intermediate chain C)
- sw (short wing)
- unc-104 (uncoordinated-104)

Gene set: cytoskeleton-dependent intracellular transport (GO:0030705)
